Glypican 1 network
Rattus norvegicus, NCI-Nature Pathway Interaction Database, Enrichment Map gene sets

Note: members projected from human orthologs

Genes (24):
App, Blk, Fgf2, Fgfr1, Fgr, Flt1, Fyn, Hck, Lama1, Lck, Lyn, Nrg1, Pla2g2a, Prnp, Serpinc1, Slit2, Smad2, Src, Tgfb1, Tgfb3, Tgfbr1, Tgfbr2, Vegfa, Yes1
